Organism: Homo sapiens
Source: Harmonizome dataset DGIdb Drug Targets 2026
Set type: drug
Association: protein-drug associations by data aggregation and curation
Measurement: association by data aggregation

Genes (1):
CCR4

Set: CCL22
chemokine (C-C motif) ligand 22. This antimicrobial gene is one of several Cys-Cys (CC) cytokine genes clustered on the q arm of chromosome 16. Cytokines are a family of secreted proteins involved in immunoregulatory and inflammatory processes. The CC cytokines are proteins characterized by two adjacent cysteines. The cytokine encoded by this gene displays chemotactic activity for monocytes, dendritic cells, natural killer cells and for chronically activated T lymphocytes. It also displays a mild activity for primary activated T lymphocytes and has no chemoattractant activity for neutrophils, eosinophils and resting T lymphocytes. The product of this gene binds to chemokine receptor CCR4. This chemokine may play a role in the trafficking of activated T lymphocytes to inflammatory sites and other aspects of activated T lymphocyte physiology. [provided by RefSeq, Sep 2014] (NCBI Entrez Gene Database, 6367)
Link: https://dgidb.org/results?searchType=drug&searchTerms=CCL22
